Set: PAX1
Species: Homo sapiens
Database: Harmonizome dataset JASPAR Predicted Human Transcription Factor Targets 2025
Description: paired box 1. This gene is a member of the paired box (PAX) family of transcription factors. Members of the PAX family typically contain a paired box domain and a paired-type homeodomain. These genes play critical roles during fetal development. This gene plays a role in pattern formation during embryogenesis and may be essential for development of the vertebral column. This gene is silenced by methylation in ovarian and cervical cancers and may be a tumor suppressor gene. Mutations in this gene are also associated with vertebral malformations. [provided by RefSeq, Mar 2012] (NCBI Entrez Gene Database, 5075)
Link: https://ncbi.nlm.nih.gov/gene/5075
Set type: transcription factor
Association: target gene-transcription factor associations predicted using known transcription factor binding site motifs
Measurement: association by computational motif search

Genes (2500):
H4C15, GYG2, HECA, TRIM6-TRIM34, OBSCN, CHAMP1, SLC39A13-AS1, LGALS9C, SDF4, DUT-AS1, TBC1D3, TBC1D3B, TBC1D3I, TAFAZZIN, PHOSPHO1, PTS, RBAK-RBAKDN, UBE3C, NDUFA1, IL3RA, TPGS1, RAB1B, FREM3, PHC2, TMED7-TICAM2,
TGM2, USP29, EIF4E3, GPAA1, H2BC4, MC1R, EYA2, TBC1D3G, GOLGA6L6, GOLGA6L1, GOLGA6L24, GOLGA6L26, H3C7, FAM236C, HMGN1, SIMC1, LMAN2, TBC1D3L, PLIN4, FAM174C, GALNT18, PROC, CHD6, RAB8A, H3-5,
WDFY4, CHADL, NLRX1, PRKRIP1, SET, ZNF429, POM121, CASP7, RPL23A, RNF113A, TPI1, PRAMEF33, NPIPB12, NPIPA8, SNTB1, RAB11FIP3, LRIF1, FOXRED1, SRPRA, CLTCL1, STARD5, CXXC1, RELB, KLF13, TCF24,
CSGALNACT1, SLC25A37, RNF103-CHMP3, CALM3, SERPINB5, TRAPPC2, OFD1, CEP152, SCGB1C2, GALP, LAMP1, HUS1, GUCY2C, ANAPC2, SLC29A3, GC, PTPN11, RPL6, SLC25A34, GSTA4, ZNF780B, PFN3, NUDT19, VDAC2, KIFC1,
RPS27L, MAN2C1, CREBRF, MRPL37, DNAH14, SBSN, GARIN5A, GOLGA8B, ING3, IL31, SLC25A51, ISG15, DYRK4, NTMT1, INKA1, ERICH4, RPL36, NPR2, ZNF670, GRID2, GCSH, STIMATE, STIMATE-MUSTN1, TMTC2, CRTC2,
ELOF1, FREY1, GDNF, ZNF766, TCF23, ZNF273, CSTB, USP43, RTEL1, STMN3, POLR2J3, MAGEC3, PKD2L1, CDKL1, LRRC37A2, FGF4, TMEM14C, SBDS, DHX34, SEPTIN1, HIPK4, GPR146, CEP57L1, NAA11, RASL10A,
VPS39, HSD17B12, CHMP5, TRMT61B, EIF4E, NPIPA2, CPT2, NUDCD2, IARS1, RAD23A, HVCN1, NPC1L1, STX1A, HMOX1, PIK3R2, ZKSCAN2, PNPLA2, CCNI, UXT, MAP4K2, CCDC117, CFAP44, KHK, TRIM63, XAGE1A,
SH3D19, PDLIM2, PTGR2, H3C13, SYVN1, RAB3B, ADAMTS17, PKMYT1, NEDD8-MDP1, NTSR1, ZFP36, UBA52, PLA2G4F, ABL1, CPA4, CDK2AP2, PSTPIP2, PPP1R14A, LY6K, ZNF236, TIA1, IGFLR1, FOXA3, NTSR2, SCAF11,
RUMY1, MRPL34, ZNF592, TMEM14B, SMIM29, RNASE1, RHOA, SIRT2, ARHGEF15, USP44, TCTA, KLHL26, HES4, MX2, RBM6, ZNF250, CDH17, PLGLB2, ZNF555, MIURF, FNDC10, RHBDL1, FXYD6-FXYD2, PPP1R27, NANS,
DDX47, KANK1, IL17F, TRIM73, BBS2, ASMT, PDZD7, SLC38A8, NPIPB11, PRR20G, TAC4, PAGE1, C1QL1, RNASE7, WDR37, PKN2, ENTHD1, THSD7B, DUSP12, RNF20, DNAJC17, MED27, ITM2C, OOEP, SNTN,
PHLPP1, TRAPPC2L, CHMP2A, CEMP1, NUDT7, SPMIP10, DRC11L, TTC17, NSUN5, CHTF18, MARCHF4, OR2T34, STOX1, PLSCR3, CPM, COQ7, TMEM147, TFG, TNFAIP1, IFT20, FOXO3B, TEX30, ATOSA, PITHD1, PDCL2,
ATRIP, LENG8, HTR1F, TRANK1, FN1, ADRA2A, F7, VCF2, ARRB2, PSMD11, CEP95, SCT, LYPD3, MAN1B1, ANKRD18A, SFSWAP, MAGI3, CSHL1, DSC3, NIF3L1, ALOXE3, RFX1, NEU4, CORIN, TMEM42,
MYLK2, TRA2B, COG5, GALNT11, SBNO2, DPEP3, ZNF780A, VDR, OPN1MW3, APOC4, DNAJC22, MYH7B, PRNP, KLF10, ACHE, MRPS23, SLC25A36, MAB21L1, RTL8C, RSPH3, KLHL33, PRR5L, CACNA2D3, CAMKK2, CDYL,
TMEM201, KPNA5, DPH3, KCNH8, PBOV1, POPDC2, FGF13, ATP5IF1, AQP6, ZC3H11C, CELF6, CTPS1, TSPAN18, MAP3K8, GCDH, TEX36, OR56B4, MSH6, TIMM22, CERS1, PPP2R3C, TRAIP, DSPP, DGCR6L, EIF5B,
HRNR, CALY, ERCC1, NPRL2, CYB561D2, CLCN6, MTHFR, CENPX, SULT1A1, MIDN, NSUN3, DHFR2, SPAG11B, PLK5, INVS, ERP44, BMERB1, URB1, ZFP82, ELK4, OXNAD1, ATP5MGL, PIGN, RELCH, GOLGA3,
CDK5R1, POLR1B, KLK9, NHLRC1, KBTBD8, PON2, CIMAP1D, SCGB1D1, MTCH1, APOC3, TSSC4, TRRAP, PRRG2, NR4A2, SLC1A6, SAMD12, UBE2D2, ITGA8, PLPP5, ANAPC7, OAF, KCTD12, UGGT2, DCPS, DEPDC1B,
RNLS, GPT2, CRKL, TCP11L1, UBA2, IAH1, S100A9, ELOVL1, H2BW1, MRPS24, IQCF6, TRIM49D2, FUT3, ZNF829, ZNF568, VGLL4, DCAF4L2, GFAP, SLC6A16, VWDE, GPANK1, PACSIN1, GK, FAM25G, PRAMEF5,
ZNF799, ZNF443, RBMY1J, GMPR, ASB7, RNF135, RETREG1, TRIM49, ENTPD5, BBOF1, PGAM5, RWDD3, RPS27, SUV39H2, NFKB1, NIT2, CNOT6, TMEM126A, PAX1, FGFRL1, DPYSL3, MICB, DYNC2I2, TGFBRAP1, MRPL40,
UBE2G2, TENT4B, ZP4, POTEF, VPREB3, POFUT4, HNRNPAB, MPP3, OR52K1, POLGARF, CSPG5, PET117, SLTM, EML4, ABLIM3, SLC25A12, METAP1D, PTPRN, TCEA1, MBD5, RSL24D1, ZBTB43, FGF22, PSMB6, BPIFB2,
DAND5, SRSF11, LRRC40, PPP1R3F, ANKRD60, LITAFD, GRM8, NUP107, DNAAF2, ALOX15B, NRP1, LZTFL1, ZNF77, PTPRE, TTC6, GLYCTK, CTU1, TTC1, AKT1, PGM2, SDE2, ZNF763, SLC25A31, TIGD5, CLDN9,
EGFLAM, SPG11, SLC25A23, IKZF4, TMEM60, PADI2, REC8, CLK4, MAGEA11, TMEM207, USP48, BCDIN3D, COX6A1, ACBD5, LONRF2, PAIP1, ZNF823, DUSP14, MPC1, ZNF329, RNF227, GOLGA8G, LYST, NAIP, BTBD8,
NDUFS8, SNAPIN, ZNF451, FHAD1, BORCS5, S100A6, NMNAT3, RAX, EXOSC8, SERPINE1, VWA3A, PPTC7, TP53BP2, MRPS27, SAFB2, IER3IP1, SCO2, PLEKHO2, MYL5, REELD1, ZNF19, LAMP2, EFCAB14, DMAP1, FBXL7,
TMEM233, SESN1, MOBP, UBB, RBSN, MINK1, SUPT20HL1, HAL, PDCD6, EIF4ENIF1, CYP4F8, NSFL1C, CTSH, ZAP70, GNA12, ENDOG, UBA5, TTPA, MROH5, ZC3H12C, STON2, TZMP1, TMEM205, COASY, SEM1,
H2AC11, ZSCAN21, RLF, TMEM63C, CNKSR3, ZNF565, CERS4, PPCS, DDAH2, TFF1, AGBL2, SH3BGRL3, CD2AP, CCNL2, ZNF891, ZNF10, IL1RAPL2, APRT, ZNF107, TRIM28, RASGRP4, SAPCD2, SLC38A2, SPI1, MORN5,
NDUFA8, STMP1, PABPC4, NAA35, PMVK, KARS1, NEDD8, CBFA2T2, TMEM123, WFDC3, DNTTIP1, GORAB, RBMXL1, KYAT3, FAM236B, LOC112694756, SSX1, SACK1H, DLL1, TMED5, SPCS1, FBF1, UNC93A, MRFAP1L2, DCLRE1C,
LTA, DTWD1, FAM227B, SYNPO2L, DNTTIP2, ZNF729, STX18, PAGE5, PHAF1, AGTPBP1, DYNLT2B, ZNF280C, SMIM44, KRTAP4-9, LOC100996750, RTP5, STK4, OSBPL6, CKAP5, KIR2DS2, ZNF511, RTL6, NAT8, SLIT3, CCN2,
NAV3, MSLN, RNF170, CD300LD, SCLY, ZNF660, TMEM270, LRRC26, RNF141, F13A1, SNRPN, KRT8, CLIP2, NFRKB, LILRA6, DDTL, DHRS11, GPR25, PUS7L, ANKS1A, TAF11, CPZ, SYF2, SLC22A8, ATP7B,
DUSP8, CFAP70, DDX41, NCOA3, MASP2, IL7R, SLC25A22, HAT1, SUFU, ZNF367, SLC6A7, CTAG1A, EBLN1, ARSK, SKIC3, FXYD4, ZNF283, GJA3, EHD2, ASIC2, PRMT9, SYCP2, CLEC12B, GNPDA1, BEX2,
PYDC1, ZNF253, LDLR, BAX, KPRP, LY6G6F, LY6G6F-LY6G6D, PKP1, OAT, STIL, ZNF627, VPS28, MOGAT3, ZNF497, BICRA, ANKRD52, APOBEC3B, MBOAT1, NEK5, CARNMT1, DDX56, MIEN1, RPL7, RUVBL1, TRIM25,
PWWP2B, MCU, NWD1, PROZ, PPP1R14C, HAS3, TMX1, LCORL, THAP7, ZNF385B, MARCHF5, NUP98, PGAP2, IZUMO4, MOB3A, SRFBP1, ACTL7B, ACP5, APOE, MED15, PNMA6A, C1QB, ZNF860, FOXI2, PDE11A,
PCDHGB1, FAM234A, SSU72, BSCL2, BRMS1L, ZNF442, SUV39H1, ABI3, SS18, COL25A1, ZNF317, ZBTB42, TSTD2, UCP3, NASP, CCR9, NEU2, RRP7A, PLS3, PTGES, ACOT6, QRFPR, KIRREL1, ZNF789, SLC23A1,
OR10G2, PRR23B, CES3, SPINT2, NHEJ1, TSEN15, KIF18A, METTL15, CD300E, CAMLG, PBX1, PAH, CLCF1, CCN6, ARL14, RPS8, SSR4, TTLL2, MFSD2B, SLCO1B3, RBFA, SLCO1B1, RNF125, MFN2, CCDC9,
PLEKHG6, HMMR, NPIPB5, TOPORS, TRIM65, PLA2G4C, RNF138, MAGT1, AHDC1, CCDC166, ATXN3L, ASH1L, MSTO1, PSMD4, PLIN1, PGLS, TCEANC, ATP13A1, RIC8A, BET1L, FARSB, ZBTB46, RLN3, PLG, NIP7,
FOXQ1, WDR6, CYP8B1, LTB4R, CIDEB, GPD1L, SYCP2L, PSMD13, SIRT3, ITPRIPL2, GSTT4, UNC93B1, ATP6V0A1, SLC39A5, GPS1, BUD13, RTCA, RSPRY1, PSME3IP1, POLG2, COX14, ICA1, SLC25A42, TATDN2, OR2A4,
HGS, RNF10, NCOA5, SSB, CST2, DPP9, GCM2, USP42, KLK11, GMPR2, TMPRSS6, SLC3A1, RBM5, AP1G1, MTHFD1L, NPM3, SMAP2, SCN4A, FKBP2, ZC3H14, POMZP3, NPAS1, SERGEF, LIMA1, DOCK10,
IL17REL, MSI2, NAP1L5, THAP8, WDR62, BUB1B-PAK6, MPV17, NDUFA9, AKAP3, LSM10, DVL3, SLMAP, RUBCN, NUTM1, NOP10, GPR173, ATF7, KRTAP3-1, MEA1, VPS9D1, TEPSIN, PARG, MRGPRX3, ALPK1, TIFA,
IQSEC3, RNF149, CARD16, PXMP4, ASMTL, SPDEF, ACSM2A, SH2D4B, IP6K3, RBM23, CLPX, KRTAP11-1, RAET1E, KCNK16, CLDN7, KMO, LYRM1, ANKRD42-DT, PKD1L3, DEDD, ROCK2, OR52D1, APOF, USP2, RPIA,
EIF2AK3, CS, ANGPT4, EEF2, CUL9, ITIH5, MIEF2, GOLGA6L22, ZNF765, PGAP4, TAF5, PPARG, TMEM38A, EDEM1, BSDC1, CDCP2, NDUFAB1, DDX43, NPPA, STAT5B, PCSK6, HRAS, LRRC56, FAM124A, TIE1,
UTY, CAPN13, MFSD6L, ABCC8, WASHC2A, WASHC2C, RPUSD1, SPSB2, UPP2, TREH, PLET1, IL20RA, LNX1, RFC4, IFNAR2, ZNF567, PPP2R5C, CTDP1, RPAP1, RNASE10, ACR, CC2D1B, SLC25A52, DLX2, CLBA1,
MICALL2, SLC25A21, PAGE2B, PSTK, SULF1, PRH1, TAS2R14, NECTIN4, DNAJB2, GAPVD1, ICAM4, TMCO6, AGAP4, POC1A, HFM1, SOX17, ZNF217, MTHFD2, PKN1, P2RY14, COX4I2, MAML1, EMC10, TRIM69, TPRN,
ST6GALNAC2, GTPBP6, UBXN4, RPP14, HTD2, AURKB, ELP2, SLC39A6, NRP2, EVI5L, BORA, AASDH, CTRC, CDHR5, TLR9, PLAU, QKI, IMPDH2, FBXO5, MIER1, DNAI4, NUP153, CSH2, CSH1, EIF4B,
LCE4A, KLHL28, ZMYND19, DNAI7, CPA5, AMY1C, MYF5, HSF2, NPAS2, MAPRE1, CRLF2, FGF6, C1QL2, DST, ANPEP, FAM181B, WDR33, LOXL2, ZNF606-AS1, LTN1, TMEM151A, NME4, PPIL6, C1QTNF9B, ULBP3,
SAR1A, WFDC13, CXCL17, RCAN3, CD302, PI3, ELAPOR2, S1PR4, ZNF821, RHOXF2, TSPAN1, CCDC142, NUDT8, DAPK1, PCMTD2, FNDC3A, PFN2, ALDH18A1, ANXA8L1, FLII, NUAK1, PTPN3, PALM2AKAP2, KHSRP, TTF1,
MUC21, GXYLT1, VMA21, GALNT1, HNRNPLL, ZNF165, PON1, ASPSCR1, ZNF280A, TAAR2, ANXA2, GALNS, ZNF57, PIGH, MTA1, SON, FMO3, KCNK4, STAT3, LRP8, KRTAP5-2, AIF1L, LAMC3, PCCB, GDF9,
DENND3, CYB5B, AKR7L, TNFSF14, FAM78B, LMTK2, RBKS, RBM43, SIK3, H1-4, PNMA3, GNAZ, LTF, RPA4, ZCCHC13, SLC7A6OS, PRMT7, VPS37B, TICAM1, ANKRD40, MRPL39, FOXJ3, ZSCAN1, NLGN1, HPN,
NAB1, DIAPH1, ABCC4, GCFC2, EN1, SDHC, MAU2, ATP5F1E, TUSC3, UFSP2, ISLR, WRNIP1, SH2D6, TGM1, ZNF707, MADD, LHX6, UNC80, LAPTM4A, NLRC3, INHA, TUBA3E, POT1, CMTM8, PHYHIPL,
PHKG1, ACADL, NUSAP1, SULT6B1, UBR2, CCNA1, OR4N4, OR4N4C, DUOX2, DUOXA2, INPP1, ZNF32, TRAPPC1, CNTROB, GABRR3, CENPW, EYA4, RNASEH1, SGK3, SH2D2A, REG1B, FAM177A1, GID8, NIPSNAP3A, EHBP1L1,
CTNND1, PLBD2, WIZ, ITSN1, RPE65, GPAT4, GOLGA6L25, CROCC, CBR4, ZNF570, ALX3, OR2M2, CDKN3, HNRNPCL4, TRIM26, HAMP, SLC35B3, SLC25A39, MRPS5, PPP3CB, SOX10, ZNF705G, DLST, UBE2B, CDKL3,
PRSS3, SBK3, CASP3, RNF111, MRPL13, ZNF808, IDI1, MRPL51, PSORS1C1, CSAG2, NUPR2, ABHD1, ZBED1, TMEM230, FAH, ZNF256, TLN2, PCDHGA2, SULT1A2, RTP3, HSD17B7, ZDHHC21, GPRC5B, CTR9, UTP14A,
ARSD, SIGLEC12, PTGES3, STT3A, LAMP3, TMEM223, PPIL3, UBXN2B, CRYBG2, TAS2R1, EPHA4, RAB38, AGRP, DSN1, NTHL1, EIF3K, MAP4K1, TKFC, CXCL6, LCA5, ZNF593OS, LRRC74B, ANKRD13C, KIF24, NUDT2,
UQCC4, GPR151, MTPN, DNAJB6, PDE4A, HOXD8, TET2, PSMD9, DNASE2, ANXA5, RBM34, COPE, CDK15, SLC22A25, ZNF684, DDR2, LTO1, MSANTD4, SIKE1, TNRC6B, GMPPB, AVPR1A, VGLL3, TLNRD1, PNPLA3,
SMIM15, PRPF19, GLT8D2, HCFC2, DEFB116, MDH1B, FASTKD2, CCDC107, AEBP1, TRADD, SUMO2, BNIP3, ZNF423, RABL2B, STRIP1, ZNF728, ACAP3, NOTCH2NLB, ETHE1, ELOVL3, RGS2, MRPL17, SEMA3B, DIPK1A, COX5A,
ARTN, ADO, SLC37A2, NME6, PRKCA, CDK20, AQP4, GIMAP1, GIMAP1-GIMAP5, ZNF513, RAB7A, PPP1R14B, OTC, RPGR, RBMY1B, RBMY1D, BCL2L1, COQ6, ALOX5, MIIP, RIMS2, UBAP2, RAB27B, EDA2R, TMEM218,
TAF11L7, TAF11L8, ITFG2, SPATS1, MRPL55, RARRES2, PLCH2, HINT1, UGGT1, SIGLEC14, SIGLEC5, TRIM15, LOXHD1, ALOX5AP, ACY3, PCDH10, MMP24, ACAD8, TATDN1, COPS8, ATP2B1, PDE1C, EIF4G1, LACTB, SLC25A5,
EXOC1L, AVPR1B, GPCPD1, MTHFD2L, SKIDA1, TREX1, CYP2D7, FNIP1, ISG20L2, AKR1C3, ZNF608, RTBDN, ZNF181, CNRIP1, BANF1, EIF1AD, DGCR8, FAM169A, SEMA4C, ARHGEF6, PRAMEF20, ITGB1, USP18, FARS2, LYRM4,
DENND2D, A3GALT2, TBC1D14, SMARCB1, BTN3A3, BCL2A1, POLR1F, PSMA8, LRIG1, NDFIP2, WDFY2, FANCD2, AKT2, SSH1, MAD2L1, SESN3, CDADC1, SRRM1, CHCHD10, MMP11, ANKRD61, ARMC1, ZNF862, HSPB7, PHTF2,
RNASEL, MTPAP, TEX13B, KREMEN2, PRPS1L1, NSMCE3, NRAS, WDR54, HS3ST3A1, DROSHA, GPR101, HTRA3, HLF, ZFP30, NXF2, P2RX4, RNF130, RPL3L, RPH3AL, ZC3H3, STX2, G6PC1, FAM209B, TEX10, LRP1B,
TMEM11, SMAD2, FLNA, PILRB, TBX2, CHN1, EPS8L2, ACER3, LCE5A, SNU13, ZNF33B, INSL3, OR5K2, CBX2, RNF150, STX6, ABHD12B, HSBP1, PAX8, MRPL49, FAU, KAT2A, PCYT2, NBEA, CCDC180,
PRAMEF15, SNRNP200, SLC25A11, TSGA13, SIRT6, ANKRD24, OR7A5, OR7C1, SHOX, ADGRG4, DCANP1, PRR20E, DRD2, MORC1, TPP2, MCUB, DNASE1L2, SLC5A1, GSAP, PRDM6, PKDREJ, CHRM3, ATP1A4, ADGRG1, AKR1E2,
CRYBB3, ZNF534, COL17A1, AMER3, EMC7, CCSAP, TFDP1, CD84, EXOC2, MIA3, SPINK4, OR10AC1, SLC12A5, GAS1, ACO2, ARMC9, TEX11, ALG6, KCNK6, MLKL, TRPT1, DCLK1, LALBA, NR4A3, SFTPA2,
IST1, MARK2, TBCK, TXN2, NDUFAF6, MYO1E, COMP, GON7, GIMAP7, NUB1, EVA1B, LRP11, OTOR, CD22, CALHM3, PLTP, FOXL2NB, FOXL2, IL20RB, LYL1, GRIK3, RMDN2, MCCC2, CD1B, MRPS33,
KCNE5, ACTR10, AZGP1, KLHDC7B, ZC3H12B, ZC4H2, TNFRSF6B, IRF5, IFT81, GYPC, EIF1B, CFAP410, ZFAND4, VPS50, RNGTT, CLDN5, RAD18, SEC24B, PPP4R1, XYLB, GABRP, MCMBP, SEC23IP, SLC29A4, CADPS,
CCL5, TLR5, TAS2R5, TBCB, TSPAN15, EHD4, RNF113B, TPTE2, ROM1, PCNX4, SURF2, NT5C2, ENDOU, LSM12, LYN, PFKFB1, SORL1, NT5E, FBXO48, APLF, ZBTB11, B4GALT2, CNBD1, ZNF345, ZNF790,
MPHOSPH8, SLC5A9, LDAH, FAM107B, BCS1L, ZMYND12, UTP15, ANKRA2, PCDHA6, ST20-MTHFS, RPS11, CMSS1, KLHL1, KLC3, PXDN, SLC15A4, METTL13, DIP2B, A2ML1, RAB11FIP5, SETD6, PTPRA, PHRF1, MMUT, CYP17A1,
MYRIP, GAS2L1, ZNF12, SLC25A41, ID3, SLC25A29, HROB, LINS1, AQP12B, NODAL, BANP, ESPNL, PLAT, NSUN7, LYSMD2, TMOD2, MDH1, SEMA5A, ARHGEF38, TMA7B, COQ8A, GOLGA8R, GOLGA8O, LRRC31, DHH,
RGS5, GOLGA8K, ANKRD6, ZNF493, TCF25, ZDHHC18, MAST2, TGFBI, FA2H, MRPL45, PPIP5K2, GIN1, SLC24A4, SPTBN4, KLK13, SND1, TMEM52B, IDH1, COMMD8, PHF20, PEX13, ZNF202, KCNG1, TACC1, ARHGDIB,
FOLR2, ECHS1, PRIMA1, RNF13, CDKN2B, SCLT1, MBOAT7, KIF9, ASPRV1, THAP3, CYP4A11, PRPSAP2, B9D2, ACSL6, PHGDH, DMBX1, SERPINB10, HERC6, EPB41, CSF2RA, SMU1, SESN2, TAL2, MED10, LEFTY1,
VASN, LGALS7B, OR2C1, PDHA1, CD93, ZFHX3, FRAT1, DDX24, IFI27L1, OSGIN2, LYPLAL1, NFIX, ZNF569, PYCR1, APOL2, SH2D5, PEBP4, ZC3H6, SUMO1, TMEM174, KIF27, RALGPS2, RIPOR2, AGA, RASGEF1B,
CASC3, PLEKHG5, MRS2, CLEC14A, EDDM3B, TMEM71, ARK2C, FKBP5, NPTX2, AIG1, SAMD11, GAPDHS, ELOVL2, IL1R1, PUM1, TIAM1, STXBP5L, PDIA6, AIPL1, EFCAB12, GTF2IRD2B, CTC1, LMBR1, HDAC7, NCKAP5L,
LY96, IRAK1, CKAP2, RBMS3, H2BC13, ACOX1, NME3, COL9A3, LHX9, SLC9A9, RASSF2, STYXL1, ATXN2L, SLC14A1, VPS26B, SP4, ASGR1, FOCAD, MAL2, ARRDC4, GOLGA6L7, TIMM10, XIRP1, CCDC200, LDB2,
CDK11B, HS3ST1, CORO1A, PTGER3, SCAMP5, RPAIN, CYP2C19, PAICS, TBC1D8B, RAB30, BHLHA9, INPP5E, KNDC1, CUEDC1, KRTAP15-1, CPTP, INTS11, BANK1, TMEM33, ZFP37, PFKP, SPSB3, ZNF500, SF3B5, HJURP,
BEST4, SERPINB2, ZNF114, PLVAP, DNER, GAGE10, UGDH, PSORS1C2, LTBP3, DMPK, BBC3, RPL27, DCAF12, ZAR1, RFFL, LIX1L, CAND2, PCDHGA5, GLTP, TMEM243, CDCA7L, CRYGN, RBPJL, PLPPR3, NDUFC1,
TAS1R2, ZNF837, OR2B6, TNNI3, DNAH9, DNM1, NDUFB4, RAB17, PMP2, METTL14, DEDD2, TNPO2, ACTR8, NBPF10, CDY2B, CCDC110, ARSF, P2RX6, SYT8, SNX5, BNIP3L, FRAT2, SCARF1, USP13, RNF32,
STC1, PPAN-P2RY11, TMUB2, SEC31A, THAP9, GCG, BBS7, MORC4, PTGDS, ST8SIA6, MGAT4B, EEF1AKMT3, ZFHX2, THTPA, YPEL3, TTLL6, PTCH1, TOR1B, PSMD6, SNAP29, ABCD2, ALDH7A1, POLR2J2, POLR2J, PEAR1,
SPDYE8, C2CD5, PCDHB8, LZTS3, CPEB4, GRAMD1A, CD8A, JADE2, ERC2, PTPDC1, LY75-CD302, AFAP1L2, RTF1, AFG1L, TEKTIP1, MEPE, ETV3, PCDHGC5, EPX, TEX22, RNASEH2B, TMEM208, VENTX, ZNF620, ZNF619,
LCLAT1, CRACD, PIKFYVE, ART3, TEKT1, KNL1, SLC60A2, CLSTN1, SNRPD2, OR8G3, KLF2, H2AX, RAB44, JMJD4, ZNF883, ANXA3, PPP1R10, KLHL4, PRMT2, HDAC9, ASXL3, ZFYVE16, ZNF582, NDUFB9, KCTD11,
RCVRN, SLC46A3, FOXN1, DNASE1, SLX4, FGF8, ADRM1, TPCN2, PNMA1, KAZN, CBLN4, RPL22, MIB2, BOLA1, H2AC21, CELF2, CXXC5, RIMS3, ASNS, IL31RA, SRP54, FAM76A, LIN54, ZNF341, SMCO1,
RPP30, TAF4B, PHOSPHO2, CFAP210, SLC6A3, PRSS54, GINS3, PARP11, DNM2, NUP50, TNFRSF10D, PPP4R4, TNS1-AS1, CREG1, RAB11FIP4, LRIT1, ODAD3, KLKB1, GGTLC2, RUBCNL, EIF3M, FGF17, CLIC5, GRK5, CDHR1,
FAM184A, ZNF136, SEMA3A, CCL14, DPY30, SRSF2, CYP4F2, MUC6, ERLIN1, ENKUR, PEF1, PRKCB, BCL10, DELE1, ZCCHC17, SNRNP40, NUP133, SLC19A1, KLHL22, ZNF691, SH3GL3, FITM1, SPATA32, MUSK, ATP6V1D,
WDR5, UQCRC1, SGSM1, ESCO2, PEX19, SPEM3, BPNT1, PITPNB, BTBD1, NR1H2, GPR139, SERINC5, LCN2, BDKRB1, DCTD, LMX1A, CORO2A, ACSM1, GDA, BTBD3, LTBR, C2CD4D, SPACA1, ANXA10, TUBA1B,
OR1M1, SAMTOR, LIPT2-AS1, QRICH2, SHISA6, EIF6, HARBI1, ZDHHC1, ERVV-1, HUNK, PSMG1, CHGB, CR1, GLOD5, RIOX1, PPP1R11, ACBD6, ZNF280B, CFAP97D1, LIMS3, ARFGEF2, ANKRD40CL, CD19, RBM33, MGAM,
SLC22A17, SKA2, MMP9, TALDO1, VASP, UBE2Q2, CHCHD3, NELL1, CEP162, IFNL4, CRY1, CD86, AQP10, PLK4, NAA20, GPX3, SHISA3, STPG1, CD226, SPIRE2, MMAB, MB21D2, ZNF511-PRAP1, ACTN1, DIS3,
RABGGTA, ATP5PO, ERCC6, ERLIN2, TMC2, P3H2, PRAM1, OASL, PHF10, NT5C1B-RDH14, IGDCC3, COL14A1, FERMT3, SUGP2, ARMC6, UBE2J1, MAML3, TMEM82, OR10H4, TOMM5, R3HCC1, GALM, CLEC17A, GNG8, FSD1,
CHRD, PCP4L1, PKIB, SERINC1, AMER1, NUAK2, KRTAP10-2, FAM3C, TMEM67, SHOX2, ABHD5, SLC13A2, PRDX5, PDLIM3, PPIP5K1, GLS2, KRT17, ZNF302, SCGB2B2, ZNF704, DMAC2, ARPC5L, RPL35, RPL32, SYT12,
RPL36A-HNRNPH2, OSBPL8, PID1, SNAP47, PTPN18, GALNTL6, RPL9, MYOZ3, DYNAP, CDC42BPG, TMC5, GSTP1, CD300LG, IL16, GTPBP8, CGB2, AP1S3, ARMCX1, TLR10, D2HGDH, TEAD1, SLC22A1, SMPD2, NDUFS5, PPP1R2C,
DHX58, VKORC1, COX6C, RPAP3, ARHGAP8, PRRT1B, PHYKPL, PIP4P1, SP8, UNC13D, NPY, XAB2, PET100, OR56B1, SRRM3, CIPC, SLC13A5, TPK1, ALPP, APOBEC3A_B, KLRG1, EOLA2, SACM1L, FSD1L, ZNF211,
RPS12, GSC, CACYBP, NDUFB7, SERPINH1, NLRP4, ALG11, WIPI2, ITPK1, CTTN, VAC14, KCNN3, RRM2B, FOXR1, NRDE2, HES7, SPANXA2, SCUBE1, PHKB, ZNF681, FOXE1, PHACTR2, DPP6, TRIM75, FPR1,
RAB3D, COL1A2, DIS3L2, PRAMEF6, DRD4, NRL, KIF21B, IRF6, DCAF12L1, FAM151B, ZNHIT2, BGN, RAI1, MZT2B, CHMP1B, RXRB, RTN4R, NDUFC2-KCTD14, GTPBP10, ECHDC2, PCDH11X, PCDH11Y, PGM2L1, TCEAL1, METTL23,
ZMIZ2, IP6K2, USP17L30, NRIP3, USP17L21, USP17L28, USP17L22, USP17L23, USP17L20, USP17L5, USP17L29, USP17L26, USP17L27, USP17L24, USP17L25, USP17L19, USP17L17, USP17L15, USP17L13, USP17L12, USP17L11, USP17L18, SERPIND1, DMXL2, SPMIP9,
ZNF454, GRPEL1, MAP7D3, ERICH5, VSX1, ZNF831, IFT140, PSMA6, CDIP1, VN1R4, CEP20, SPEM1, FAM222B, IRAK4, SLC5A4, LYPD5, UROC1, RHBG, LINGO2, ZNF846, PACS1, SERPINB6, MLF1, EHBP1, IER2,
ISM2, STX10, PDK3, SFRP5, H2AC19, PPP1R3E, FABP3, DGKE, ERBB3, CRADD, CIART, SMARCAL1, FTHL17, EREG, TENM3, B4GALNT4, LAIR2, GSDMD, FBXO31, SOS1, CTSW, NCF2, GPN3, LMNB1, ZNF675,
SLC16A5, ZRSR2, POLK, CERT1, DLL3, NPM2, USP9Y, FAM3B, EEF2K, SDHA, CCDC127, NLRP2B, RPL37, LOC107987479, THRB, COG7, KY, PDZD2, MAGEA8, SOD2, PABPC1, KREMEN1, NGFR, CYP2W1, TMEM212,
SCAMP3, SNAPC5, KRTAP4-4, YME1L1, CLUH, CSNK1A1L, RPRM, LSM11, TCTN2, EEA1, IGFBP2, LRRC19, OR6K3, CLDN4, RANBP17, LKAAEAR1, LASP1, H2AC4, CA4, RYBP, ADAM12, PRICKLE1, GLO1, ALDH16A1, KCNQ4,
OTUD4, BCL3, CDH2, BCAR3, LRRC9, CRIPTO3, CMTR1, FMC1-LUC7L2, GOLGA6A, EDAR, DAG1, SSNA1, SLC25A16, ATP11A, OR5C1, EIF2S2, IQCF1, VRK2, INTS15, ILDR1, ZNF197, B3GNT2, KIR3DL1, SLC25A24, PHF3,
TRMO, SERPINA2, ADAM10, RIPOR1, VPS35, ORC6, RCHY1, TIRAP, DHDDS, MANBA, RPS3A, TOM1L1, HERC3, XKR9, LACTB2, CNN1, SSX2, SSX3, TMC3, EEIG2, CSF2RB, TMEM238L, NGEF, METTL18, CITED4,
SEPTIN8, MUC16, GATD1, CAPN7, MAP3K10, YIPF7, AGPAT4, KLC4, BUB3, HPD, ZFP2, TMEM240, LRRC42, ABCG5, POU5F1B, TM9SF2, PRAP1, PARP10, KRTAP10-3, SLC26A5, GANC, ANTKMT, IRAG2, CDK14, PAPSS1,
HORMAD2, COLEC12, GPR33, MND1, OR7G1, MNAT1, PLPP7, GH1, MPC1L, OR10J1, PALS2, VANGL1, CD5, BARX2, ASIC1, CRISP2, SPPL3, RAPGEF1, U2AF1L4, PSENEN, ENPP7, PTK6, KLHL30, GPHA2, COPS2,
GALK2, DEXI, MTA2, CENPS-CORT, THAP2, ARC, DOK1, TNS3, ADAMTS13, CHCHD1, POP5, ITGA4, TAGLN3, GTF3C1, CLEC16A, KATNIP, ZNF771, DPH7, DDB2, GDI1, CSRP1, ARHGAP33, MORN3, MRI1, PRDM1,
PSME3, SPG21, CCDC144A, COG8, PRIM1, EIF3CL, LCE1A, TCEAL8, AKR1D1, HIC2, H3-4, KLF9, GGA3, MRPS7, IKZF2, PHF12, SSX4B, SLC35B4, MYCBPAP, FAM149A, RMI2, GPR37, GAD2, UMOD, MIOX,
MAPRE2, RXFP1, PPARGC1A, FTH1, BCAS2, TBX20, RAB40C, PPP1R17, MREG, BAG2, SLC2A4RG, LSM14A, FAM133B, HSPG2, DPH6, CRBN, FOXL1, PRCC, ADD2, LHX4, PAGR1, G6PC3, CCP110, ENPP1, FTL
